3-methylbutanoyl-CoA dehydrogenase activity
Bos taurus, Gene Ontology annotations

Catalysis of the reaction: 3-methylbutanoyl-CoA + H+ + oxidized [electron-transfer flavoprotein] = 3-methyl-(2E)-butenoyl-CoA + reduced [electron-transfer flavoprotein].

Identifier: GO:0008470
Synonyms: isovaleryl-CoA dehydrogenase activity
Parent terms: is a short-chain fatty acyl-CoA dehydrogenase activity
Aspect: molecular function
Evidence codes: IBA biological aspect of ancestor; IEA electronic annotation; ISS sequence or structural similarity

Genes annotated directly (1):
- IVD (isovaleryl-CoA dehydrogenase): enables, IEA; ISS; IBA
